CALML3-AS1 (CALML3 antisense RNA 1)
Homo sapiens, LncTarD

Positively regulated targets (1):
- ZBTB2 (zinc finger and BTB domain containing 2): Urinary bladder cancer, ceRNA(miR-4316), cell proliferation(+);cell migration(+);cell invasion(+);apoptosis process(-); PMID 30177388
